Organism: Homo sapiens
Source: Harmonizome dataset HMDB Metabolites of Enzymes
Set type: metabolite
Association: protein-metabolite associations by manual literature curation
Measurement: association by literature curation

Genes (34):
APOA1, APOA4, APOA5, APOB, APOC3, APOE, CD36, CEL, CES1, CETP, CPT1A, CPT1B, CPT2, DGAT1, DGAT2, LIPA, LIPC, LIPE, LIPF, LIPG, LPL, MGLL, MOGAT1, MOGAT2, MOGAT3,
MTTP, P4HB, PLB1, PNLIP, PNLIPRP1, PNLIPRP2, PNPLA3, PNPLA4, SLC27A1

Gene set: TG(20:3(5Z,8Z,11Z)/22:1(13Z)/24:1(15Z))
Link: http://www.hmdb.ca/metabolites/HMDB51105
